Gene set: PMC7425605-12964 2020 624 MOESM2 ESM.docx-0-ETS1 ETS1
Species: Homo sapiens
Database: Enrichr library Rummagene transcription factors
Study: PMC7425605
Set type: gene sets mined from supplementary tables of open-access papers
Resource: https://rummagene.com/

Genes (15):
- LIN54 (lin-54 DREAM MuvB core complex component)
- MAPK14 (mitogen-activated protein kinase 14)
- FBXW11 (F-box and WD repeat domain containing 11)
- ITPR2 (inositol 1,4,5-trisphosphate receptor type 2)
- IGFBP3 (insulin like growth factor binding protein 3)
- FOXO3 (forkhead box O3)
- KRAS (KRas proto-oncogene, GTPase)
- FOXO1 (forkhead box O1)
- LIN52 (lin-52 DREAM MuvB core complex component)
- MAP2K6 (mitogen-activated protein kinase kinase 6)
- MAPK3 (mitogen-activated protein kinase 3)
- HIPK3 (homeodomain interacting protein kinase 3)
- MAPK1 (mitogen-activated protein kinase 1)
- FOXM1 (forkhead box M1)
- HUS1 (HUS1 checkpoint clamp component)
